plant epidermal cell fate specification
Arabidopsis thaliana, Gene Ontology annotations

The process in which a cell becomes capable of differentiating autonomously into a plant epidermal cell in an environment that is neutral with respect to the developmental pathway. Upon specification, the cell fate can be reversed.

Identifier: GO:0090628
Parent terms: is a cell fate specification; part of plant epidermal cell differentiation
Aspect: biological process
Evidence codes: IBA biological aspect of ancestor; IEA electronic annotation; IMP mutant phenotype

Genes annotated directly (7):
- DEK1 (calpain-type cysteine protease family): involved in, IMP PMID:15647902; IMP PMID:16167900
- EGL3 (basic helix-loop-helix (bHLH) DNA-binding superfamily protein): acts upstream of or within, IMP PMID:12917293 | involved in, IBA; IEA
- GL2 (HD-ZIP IV family of homeobox-leucine zipper protein with lipid-binding START domain-containing protein): acts upstream of or within, IMP PMID:11844112 | involved in, IBA
- GL3 (basic helix-loop-helix (bHLH) DNA-binding superfamily protein): acts upstream of or within, IMP PMID:12917293 | involved in, IBA; IEA
- RHL2 (Spo11/DNA topoisomerase VI, subunit A protein): acts upstream of or within, IMP PMID:9165126
- TTG1 (Transducin/WD40 repeat-like superfamily protein): acts upstream of or within, IMP PMID:7813791
- TTG2 (WRKY family transcription factor family protein): acts upstream of or within, IMP PMID:17766401
